SLC16A11 (Homo sapiens): relations recorded in curated interaction databases

SLC16A11 interacts with AAAS (IntAct) [PMID 28666119]; AAR2 (IntAct) [PMID 28666119]; ABCD3 (IntAct) [PMID 28666119]; ACADSB (IntAct) [PMID 28666119]; ACLY (IntAct) [PMID 28666119]; ACTL6A (IntAct) [PMID 28666119]; ACTR1A (IntAct) [PMID 28666119]; ACTR6 (IntAct) [PMID 28666119]; AFG3L2 (IntAct) [PMID 28666119]; AHSA1 (IntAct) [PMID 28666119]; AIFM1 (IntAct) [PMID 28666119]; AKAP8L (IntAct) [PMID 28666119]; ALB (IntAct) [PMID 28666119]; ALDH1B1 (IntAct) [PMID 28666119]; ALDH3A2 (IntAct) [PMID 28666119]; AMOTL2 (IntAct) [PMID 28666119]; ANKRA2 (IntAct) [PMID 28666119]; APMAP (IntAct) [PMID 28666119]; APP (IntAct) [PMID 28666119]; ARGLU1 (IntAct) [PMID 28666119]; ARID1A (IntAct) [PMID 28666119]; ARID1B (IntAct) [PMID 28666119]; ARL6IP5 (IntAct) [PMID 28666119]; ARMC6 (IntAct) [PMID 28666119]; ASNS (IntAct) [PMID 28666119].
SLC16A11 interacts with ASPH (IntAct) [PMID 28666119]; ATG9A (IntAct) [PMID 28666119]; ATP13A1 (IntAct) [PMID 28666119]; ATP1A1 (IntAct) [PMID 28666119]; ATP1A2 (IntAct) [PMID 28666119]; ATP1B3 (IntAct) [PMID 28666119]; ATP2A2 (IntAct) [PMID 28666119]; ATP2A3 (IntAct) [PMID 28666119]; ATP2B1 (IntAct) [PMID 28666119]; ATP5F1A (IntAct) [PMID 28666119]; ATP5F1B (IntAct) [PMID 28666119]; ATP5F1C (IntAct) [PMID 28666119]; ATP5MG (IntAct) [PMID 28666119]; ATP5PB (IntAct) [PMID 28666119]; ATP5PD (IntAct) [PMID 28666119]; ATP5PF (IntAct) [PMID 28666119]; ATP5PO (IntAct) [PMID 28666119]; ATP6AP2 (IntAct) [PMID 28666119]; ATP6V1A (IntAct) [PMID 28666119]; ATP6V1H (IntAct) [PMID 28666119]; ATXN10 (IntAct) [PMID 28666119]; AUP1 (IntAct) [PMID 28666119]; AURKB (IntAct) [PMID 28666119]; BAG2 (IntAct) [PMID 28666119]; BAG3 (IntAct) [PMID 28666119].
SLC16A11 interacts with BAG5 (IntAct) [PMID 28666119]; BAG6 (IntAct) [PMID 28666119]; BCL7A (IntAct) [PMID 28666119]; BRAT1 (IntAct) [PMID 28666119]; BRD8 (IntAct) [PMID 28666119]; BSG (IntAct) [PMID 28666119]; BUD31 (IntAct) [PMID 28666119]; C11orf98 (IntAct) [PMID 28666119]; C3 (IntAct) [PMID 28666119]; CAD (IntAct) [PMID 28666119]; CAND1 (IntAct) [PMID 28666119]; CANX (IntAct) [PMID 28666119]; CAPRIN1 (IntAct) [PMID 28666119]; CARM1 (IntAct) [PMID 28666119]; CCDC47 (IntAct) [PMID 28666119]; CCDC57 (IntAct) [PMID 28666119]; CCT5 (IntAct) [PMID 28666119]; CDC7 (IntAct) [PMID 28666119]; CDK1 (IntAct) [PMID 28666119]; CECR2 (IntAct) [PMID 28666119]; CENPF (IntAct) [PMID 28666119]; CEP290 (IntAct) [PMID 28666119]; CHCHD3 (IntAct) [PMID 28666119]; CHP1 (IntAct) [PMID 28666119]; CHTOP (IntAct) [PMID 28666119].
SLC16A11 interacts with CIAO2B (IntAct) [PMID 28666119]; CIR1 (IntAct) [PMID 28666119]; CKAP4 (IntAct) [PMID 28666119]; CLPB (IntAct) [PMID 28666119]; COA7 (IntAct) [PMID 28666119]; COG1 (IntAct) [PMID 28666119]; COG2 (IntAct) [PMID 28666119]; COLGALT1 (IntAct) [PMID 28666119]; COPA (IntAct) [PMID 28666119]; COPB1 (IntAct) [PMID 28666119]; COPB2 (IntAct) [PMID 28666119]; COPE (IntAct) [PMID 28666119]; COPG2 (IntAct) [PMID 28666119]; COQ8A (IntAct) [PMID 28666119]; COQ8B (IntAct) [PMID 28666119]; CSE1L (IntAct) [PMID 28666119]; DARS2 (IntAct) [PMID 28666119]; DCAF7 (IntAct) [PMID 28666119]; DCTN1 (IntAct) [PMID 28666119]; DCTPP1 (IntAct) [PMID 28666119]; DDB1 (IntAct) [PMID 28666119]; DDOST (IntAct) [PMID 28666119]; DDX20 (IntAct) [PMID 28666119]; DDX41 (IntAct) [PMID 28666119]; DDX6 (IntAct) [PMID 28666119].
SLC16A11 interacts with DGKE (IntAct) [PMID 28666119]; DHCR24 (IntAct) [PMID 28666119]; DHCR7 (IntAct) [PMID 28666119]; DMAP1 (IntAct) [PMID 28666119]; DNAAF5 (IntAct) [PMID 28666119]; DNAJA1 (IntAct) [PMID 28666119]; DNAJA2 (IntAct) [PMID 28666119]; DNAJB1 (IntAct) [PMID 28666119]; DNAJB11 (IntAct) [PMID 28666119]; DNAJB12 (IntAct) [PMID 28666119]; DNAJB4 (IntAct) [PMID 28666119]; DNAJB5 (IntAct) [PMID 28666119]; DNAJB6 (IntAct) [PMID 28666119]; DNAJC16 (IntAct) [PMID 28666119]; DNAJC3 (IntAct) [PMID 28666119]; DNAJC7 (IntAct) [PMID 28666119]; DNTTIP1 (IntAct) [PMID 28666119]; DPF1 (IntAct) [PMID 28666119]; DPM1 (IntAct) [PMID 28666119]; DPY30 (IntAct) [PMID 28666119]; DYNC1H1 (IntAct) [PMID 28666119]; DYNC1I2 (IntAct) [PMID 28666119]; DYNLL1 (IntAct) [PMID 28666119]; DYRK1A (IntAct) [PMID 28666119]; E4F1 (IntAct) [PMID 28666119].
SLC16A11 interacts with ECPAS (IntAct) [PMID 28666119]; EEF1A1 (IntAct) [PMID 28666119]; EEF1G (IntAct) [PMID 28666119]; EI24 (IntAct) [PMID 28666119]; EIF3E (IntAct) [PMID 28666119]; EIF3F (IntAct) [PMID 28666119]; EIF4E (IntAct) [PMID 28666119]; EIF4G1 (IntAct) [PMID 28666119]; EIF6 (IntAct) [PMID 28666119]; EMB (IntAct/BioGRID) [PMID 28514442, 28666119, 33961781]; EMC2 (IntAct) [PMID 28666119]; EMC3 (IntAct) [PMID 28666119]; EMD (IntAct) [PMID 28666119]; EP400 (IntAct) [PMID 28666119]; EPC1 (IntAct) [PMID 28666119]; EPC2 (IntAct) [PMID 28666119]; ERH (IntAct) [PMID 28666119]; ERLIN1 (IntAct) [PMID 28666119]; ERLIN2 (IntAct) [PMID 28666119]; ESYT2 (IntAct) [PMID 28666119]; ETFA (IntAct) [PMID 28666119]; EXOC7 (IntAct) [PMID 28666119]; FAF2 (IntAct) [PMID 28666119]; FAM133A (IntAct) [PMID 28666119]; FAM133B (IntAct) [PMID 28666119].
SLC16A11 interacts with FANCD2 (IntAct) [PMID 28666119]; FANCI (IntAct) [PMID 28666119]; FAR1 (IntAct) [PMID 28666119]; FARSA (IntAct) [PMID 28666119]; FASTKD1 (IntAct) [PMID 28666119]; FIRRM (IntAct) [PMID 28666119]; FLOT2 (IntAct) [PMID 28666119]; FTSJ1 (IntAct) [PMID 28666119]; FUCA2 (IntAct) [PMID 28666119]; FUS (IntAct) [PMID 28666119]; G3BP1 (IntAct) [PMID 28666119]; G3BP2 (IntAct) [PMID 28666119]; GALK1 (IntAct) [PMID 28666119]; GANAB (IntAct) [PMID 28666119]; GART (IntAct) [PMID 28666119]; GBF1 (IntAct) [PMID 28666119]; GCAT (IntAct) [PMID 28666119]; GCDH (IntAct) [PMID 28666119]; GCN1 (IntAct) [PMID 28666119]; GET3 (IntAct) [PMID 28666119]; GET4 (IntAct) [PMID 28666119]; GGCX (IntAct) [PMID 28666119]; GLT8D1 (IntAct) [PMID 28666119]; GLUD1 (IntAct) [PMID 28666119]; GNAS (IntAct) [PMID 28666119].
SLC16A11 interacts with GNB1 (IntAct) [PMID 28666119]; GNL2 (IntAct) [PMID 28666119]; GPAT3 (IntAct) [PMID 28666119]; GPAT4 (IntAct) [PMID 28666119]; GPATCH4 (IntAct) [PMID 28666119]; H2AB2 (IntAct/BioGRID) [PMID 28514442, 33961781]; H2AB3 (IntAct/BioGRID) [PMID 28514442, 33961781]; H2AC4 (IntAct) [PMID 28666119]; H2AC7 (IntAct) [PMID 28666119]; H2AC8 (IntAct) [PMID 28666119]; H2AZ1 (IntAct) [PMID 28666119]; H2BC15 (IntAct) [PMID 28666119]; H2BC3 (IntAct) [PMID 28666119]; H3-3A (IntAct) [PMID 28666119]; H3-3B (IntAct) [PMID 28666119]; H3-7 (IntAct) [PMID 28666119]; H3C1 (IntAct) [PMID 28666119]; H3C10 (IntAct) [PMID 28666119]; H3C11 (IntAct) [PMID 28666119]; H3C12 (IntAct) [PMID 28666119]; H3C13 (IntAct) [PMID 28666119]; H3C14 (IntAct) [PMID 28666119]; H3C15 (IntAct) [PMID 28666119]; H3C2 (IntAct) [PMID 28666119]; H3C3 (IntAct) [PMID 28666119].
SLC16A11 interacts with H3C4 (IntAct) [PMID 28666119]; H3C6 (IntAct) [PMID 28666119]; H3C7 (IntAct) [PMID 28666119]; H3C8 (IntAct) [PMID 28666119]; H4C1 (IntAct) [PMID 28666119]; H4C11 (IntAct) [PMID 28666119]; H4C12 (IntAct) [PMID 28666119]; H4C13 (IntAct) [PMID 28666119]; H4C14 (IntAct) [PMID 28666119]; H4C15 (IntAct) [PMID 28666119]; H4C16 (IntAct) [PMID 28666119]; H4C2 (IntAct) [PMID 28666119]; H4C3 (IntAct) [PMID 28666119]; H4C4 (IntAct) [PMID 28666119]; H4C5 (IntAct) [PMID 28666119]; H4C6 (IntAct) [PMID 28666119]; H4C8 (IntAct) [PMID 28666119]; H4C9 (IntAct) [PMID 28666119]; HADHA (IntAct) [PMID 28666119]; HADHB (IntAct) [PMID 28666119]; HAT1 (IntAct) [PMID 28666119]; HDAC4 (IntAct) [PMID 28666119]; HDAC5 (IntAct) [PMID 28666119]; HDAC9 (IntAct) [PMID 28666119]; HEATR1 (IntAct) [PMID 28666119].
SLC16A11 interacts with HIGD1A (IntAct) [PMID 28666119]; HK2 (IntAct) [PMID 28666119]; HLA-A (IntAct) [PMID 28666119]; HLA-B (IntAct) [PMID 28666119]; HLA-C (IntAct) [PMID 28666119]; HLTF (IntAct) [PMID 28666119]; HNRNPUL1 (IntAct) [PMID 28666119]; HSD17B12 (IntAct) [PMID 28666119]; HSP90AA1 (IntAct) [PMID 28666119]; HSP90AA2P (IntAct) [PMID 28666119]; HSP90AB1 (IntAct) [PMID 28666119]; HSP90B1 (IntAct) [PMID 28666119]; HSPA2 (IntAct) [PMID 28666119]; HSPA6 (IntAct) [PMID 28666119]; HSPA8 (IntAct) [PMID 28666119]; HUWE1 (IntAct) [PMID 28666119]; HYOU1 (IntAct) [PMID 28666119]; IGBP1 (IntAct) [PMID 28666119]; IK (IntAct) [PMID 28666119]; ILK (IntAct) [PMID 28666119]; ILVBL (IntAct) [PMID 28666119]; IMMT (IntAct) [PMID 28666119]; IMPDH2 (IntAct) [PMID 28666119]; IPO4 (IntAct) [PMID 28666119]; IPO5 (IntAct) [PMID 28666119].
SLC16A11 interacts with IPO9 (IntAct) [PMID 28666119]; IQSEC1 (IntAct) [PMID 28666119]; IRAK1 (IntAct) [PMID 28666119]; IRS4 (IntAct) [PMID 28666119]; KLHL12 (IntAct) [PMID 28666119]; KNSTRN (IntAct) [PMID 28666119]; KPNB1 (IntAct) [PMID 28666119]; KRBA1 (IntAct) [PMID 28666119]; KRT10 (IntAct) [PMID 28666119]; KRT14 (IntAct) [PMID 28666119]; KRT2 (IntAct) [PMID 28666119]; KRT28 (IntAct) [PMID 28666119]; KRT6A (IntAct) [PMID 28666119]; KRT6B (IntAct) [PMID 28666119]; KRT74 (IntAct) [PMID 28666119]; KRT78 (IntAct) [PMID 28666119]; LARP4 (IntAct) [PMID 28666119]; LARP4B (IntAct) [PMID 28666119]; LBR (IntAct) [PMID 28666119]; LDHB (IntAct) [PMID 28666119]; LIN7C (IntAct) [PMID 28666119]; LMNA (IntAct) [PMID 28666119]; LMNB1 (IntAct) [PMID 28666119]; LPCAT1 (IntAct) [PMID 28666119]; LRPPRC (IntAct) [PMID 28666119].
SLC16A11 interacts with LSM14A (IntAct) [PMID 28666119]; LSM5 (IntAct) [PMID 28666119]; LUC7L (IntAct) [PMID 28666119]; LUC7L2 (IntAct) [PMID 28666119]; LUC7L3 (IntAct) [PMID 28666119]; MAGED1 (IntAct) [PMID 28666119]; MAGED2 (IntAct) [PMID 28666119]; MCM7 (IntAct) [PMID 28666119]; MDN1 (IntAct) [PMID 28666119]; MEAF6 (IntAct) [PMID 28666119]; MED31 (IntAct) [PMID 28666119]; MICOS13 (IntAct) [PMID 28666119]; MIDEAS (IntAct) [PMID 28666119]; MLF2 (IntAct) [PMID 28666119]; MMS19 (IntAct) [PMID 28666119]; MOGS (IntAct) [PMID 28666119]; MON2 (IntAct) [PMID 28666119]; MORF4L1 (IntAct) [PMID 28666119]; MORF4L2 (IntAct) [PMID 28666119]; MPDZ (IntAct) [PMID 28666119]; MRGBP (IntAct) [PMID 28666119]; MRPS11 (IntAct) [PMID 28666119]; MRPS30 (IntAct) [PMID 28666119]; MRPS31 (IntAct) [PMID 28666119]; MSH6 (IntAct) [PMID 28666119].
SLC16A11 interacts with MT-CO2 (IntAct) [PMID 28666119]; MTHFD2 (IntAct) [PMID 28666119]; MTMR4 (IntAct) [PMID 28666119]; MTR (IntAct) [PMID 28666119]; MYO1B (IntAct) [PMID 28666119]; NAP1L1 (IntAct) [PMID 28666119]; NAP1L4 (IntAct) [PMID 28666119]; NCBP1 (IntAct) [PMID 28666119]; NCLN (IntAct) [PMID 28666119]; NDUFA4 (IntAct) [PMID 28666119]; NDUFA8 (IntAct) [PMID 28666119]; NEFM (IntAct) [PMID 28666119]; NEMP1 (IntAct) [PMID 28666119]; NFXL1 (IntAct) [PMID 28666119]; NIPSNAP1 (IntAct) [PMID 28666119]; NKAP (IntAct) [PMID 28666119]; NOM1 (IntAct) [PMID 28666119]; NOMO2 (IntAct) [PMID 28666119]; NOP16 (IntAct) [PMID 28666119]; NPEPPS (IntAct) [PMID 28666119]; NPLOC4 (IntAct) [PMID 28666119]; NPM3 (IntAct) [PMID 28666119]; NTPCR (IntAct) [PMID 28666119]; NUDT21 (IntAct) [PMID 28666119]; NUP107 (IntAct) [PMID 28666119].
SLC16A11 interacts with NUP133 (IntAct) [PMID 28666119]; NUP188 (IntAct) [PMID 28666119]; NUP205 (IntAct) [PMID 28666119]; NUP210 (IntAct) [PMID 28666119]; NUP93 (IntAct) [PMID 28666119]; OBI1 (IntAct) [PMID 28666119]; PABPC1 (IntAct) [PMID 28666119]; PABPC4 (IntAct) [PMID 28666119]; PALS1 (IntAct) [PMID 28666119]; PCNA (IntAct) [PMID 28666119]; PDHB (IntAct) [PMID 28666119]; PELO (IntAct) [PMID 28666119]; PEX3 (IntAct) [PMID 28666119]; PGRMC1 (IntAct) [PMID 28666119]; PHB1 (IntAct) [PMID 28666119]; PHB2 (IntAct) [PMID 28666119]; PHF5A (IntAct) [PMID 28666119]; PHGDH (IntAct) [PMID 28666119]; PIGK (IntAct) [PMID 28666119]; PIGO (IntAct) [PMID 28666119]; PIGS (IntAct) [PMID 28666119]; PIK3R4 (IntAct) [PMID 28666119]; PJA2 (IntAct) [PMID 28666119]; PLEKHG4 (IntAct) [PMID 28666119]; PNN (IntAct) [PMID 28666119].
SLC16A11 interacts with POM121 (IntAct) [PMID 28666119]; PPIE (IntAct) [PMID 28666119]; PPM1F (IntAct) [PMID 28666119]; PPP1CA (IntAct) [PMID 28666119]; PPP1CB (IntAct) [PMID 28666119]; PPP1CC (IntAct) [PMID 28666119]; PPP1R12A (IntAct) [PMID 28666119]; PPP1R12B (IntAct) [PMID 28666119]; PPP6C (IntAct) [PMID 28666119]; PPP6R3 (IntAct) [PMID 28666119]; PREB (IntAct) [PMID 28666119]; PRKDC (IntAct) [PMID 28666119]; PSMA1 (IntAct) [PMID 28666119]; PSMA2 (IntAct) [PMID 28666119]; PSMA3 (IntAct) [PMID 28666119]; PSMA5 (IntAct) [PMID 28666119]; PSMA6 (IntAct) [PMID 28666119]; PSMA7 (IntAct) [PMID 28666119]; PSMB1 (IntAct) [PMID 28666119]; PSMB2 (IntAct) [PMID 28666119]; PSMB3 (IntAct) [PMID 28666119]; PSMB4 (IntAct) [PMID 28666119]; PSMB5 (IntAct) [PMID 28666119]; PSMB6 (IntAct) [PMID 28666119]; PSMC1 (IntAct) [PMID 28666119].
SLC16A11 interacts with PSMC2 (IntAct) [PMID 28666119]; PSMC3 (IntAct) [PMID 28666119]; PSMC4 (IntAct) [PMID 28666119]; PSMC5 (IntAct) [PMID 28666119]; PSMC6 (IntAct) [PMID 28666119]; PSMD1 (IntAct) [PMID 28666119]; PSMD11 (IntAct) [PMID 28666119]; PSMD12 (IntAct) [PMID 28666119]; PSMD13 (IntAct) [PMID 28666119]; PSMD14 (IntAct) [PMID 28666119]; PSMD2 (IntAct) [PMID 28666119]; PSMD3 (IntAct) [PMID 28666119]; PSMD4 (IntAct) [PMID 28666119]; PSMD6 (IntAct) [PMID 28666119]; PSMD7 (IntAct) [PMID 28666119]; PSMD8 (IntAct) [PMID 28666119]; PTDSS1 (IntAct) [PMID 28666119]; PURA (IntAct) [PMID 28666119]; PYGL (IntAct) [PMID 28666119]; RAB10 (IntAct) [PMID 28666119]; RAB11B (IntAct) [PMID 28666119]; RAB1A (IntAct) [PMID 28666119]; RAB1B (IntAct) [PMID 28666119]; RAB6A (IntAct) [PMID 28666119]; RAB8A (IntAct) [PMID 28666119].
SLC16A11 interacts with RABL3 (IntAct) [PMID 28666119]; RACK1 (IntAct) [PMID 28666119]; RAN (IntAct) [PMID 28666119]; RANBP1 (IntAct) [PMID 28666119]; RANGAP1 (IntAct) [PMID 28666119]; RARS2 (IntAct) [PMID 28666119]; RBFA (IntAct) [PMID 28666119]; RBFOX2 (IntAct) [PMID 28666119]; RBM14 (IntAct) [PMID 28666119]; RBM5 (IntAct) [PMID 28666119]; RBMS2 (IntAct) [PMID 28666119]; RCN1 (IntAct) [PMID 28666119]; RCN2 (IntAct) [PMID 28666119]; RECQL4 (IntAct) [PMID 28666119]; RERE (IntAct) [PMID 28666119]; RFC5 (IntAct) [PMID 28666119]; RFX5 (IntAct) [PMID 28666119]; RFX7 (IntAct) [PMID 28666119]; RFXAP (IntAct) [PMID 28666119]; RHOT2 (IntAct) [PMID 28666119]; RIGI (BioGRID) [PMID 32513696]; RNF185 (IntAct) [PMID 28666119]; RNF5 (IntAct) [PMID 28666119]; RP9 (IntAct) [PMID 28666119]; RPF2 (IntAct) [PMID 28666119].
SLC16A11 interacts with RPL29 (IntAct) [PMID 28666119]; RPL34 (IntAct) [PMID 28666119]; RPL38 (IntAct) [PMID 28666119]; RPN1 (IntAct) [PMID 28666119]; RPN2 (IntAct) [PMID 28666119]; RPS27 (IntAct) [PMID 28666119]; RPS27L (IntAct) [PMID 28666119]; SACM1L (IntAct) [PMID 28666119]; SARAF (IntAct) [PMID 28666119]; SCFD1 (IntAct) [PMID 28666119]; SCO2 (IntAct) [PMID 28666119]; SDF4 (IntAct) [PMID 28666119]; SEC22B (IntAct) [PMID 28666119]; SEC61A1 (IntAct) [PMID 28666119]; SEC61A2 (IntAct) [PMID 28666119]; SEL1L (IntAct) [PMID 28666119]; SERPINH1 (IntAct) [PMID 28666119]; SETD2 (IntAct) [PMID 28666119]; SF3B5 (IntAct) [PMID 28666119]; SFXN4 (IntAct) [PMID 28666119]; SHMT2 (IntAct) [PMID 28666119]; SLC16A1 (IntAct) [PMID 28666119]; SLC25A1 (IntAct) [PMID 28666119]; SLC25A10 (IntAct) [PMID 28666119]; SLC25A11 (IntAct) [PMID 28666119].
SLC16A11 interacts with SLC25A12 (IntAct) [PMID 28666119]; SLC25A13 (IntAct) [PMID 28666119]; SLC25A18 (IntAct) [PMID 28666119]; SLC25A22 (IntAct) [PMID 28666119]; SLC25A3 (IntAct) [PMID 28666119]; SLC25A4 (IntAct) [PMID 28666119]; SLC25A5 (IntAct) [PMID 28666119]; SLC25A6 (IntAct) [PMID 28666119]; SLC3A2 (IntAct) [PMID 28666119]; SMAP1 (IntAct) [PMID 28666119]; SMARCC1 (IntAct) [PMID 28666119]; SMC1A (IntAct) [PMID 28666119]; SMC2 (IntAct) [PMID 28666119]; SMC4 (IntAct) [PMID 28666119]; SMN1 (IntAct) [PMID 28666119]; SMN2 (IntAct) [PMID 28666119]; SNRNP48 (IntAct) [PMID 28666119]; SNW1 (IntAct) [PMID 28666119]; SPECC1 (IntAct) [PMID 28666119]; SPECC1L (IntAct) [PMID 28666119]; SPNS1 (IntAct) [PMID 28666119]; SPTBN2 (IntAct) [PMID 28666119]; SPTLC1 (IntAct) [PMID 28666119]; SSR4 (IntAct) [PMID 28666119]; SSRP1 (IntAct) [PMID 28666119].
SLC16A11 interacts with ST13 (IntAct) [PMID 28666119]; STEEP1 (IntAct) [PMID 28666119]; STIP1 (IntAct) [PMID 28666119]; STT3A (IntAct) [PMID 28666119]; STT3B (IntAct) [PMID 28666119]; STX17 (IntAct) [PMID 28666119]; SUN2 (IntAct) [PMID 28666119]; SUPT16H (IntAct) [PMID 28666119]; SURF4 (IntAct) [PMID 28666119]; SURF6 (IntAct) [PMID 28666119]; TAF15 (IntAct) [PMID 28666119]; TARS2 (IntAct) [PMID 28666119]; TBC1D15 (IntAct) [PMID 28666119]; TCP1 (IntAct) [PMID 28666119]; TECR (IntAct) [PMID 28666119]; TELO2 (IntAct) [PMID 28666119]; TFAM (IntAct) [PMID 28666119]; TFB2M (IntAct) [PMID 28666119]; TFRC (IntAct) [PMID 28666119]; THADA (IntAct) [PMID 28666119]; THOC1 (IntAct) [PMID 28666119]; TIMM23B (IntAct) [PMID 28666119]; TIMM50 (IntAct) [PMID 28666119]; TKT (IntAct) [PMID 28666119]; TM9SF2 (IntAct) [PMID 28666119].
SLC16A11 interacts with TM9SF3 (IntAct) [PMID 28666119]; TMEM131 (IntAct) [PMID 28666119]; TMEM201 (IntAct) [PMID 28666119]; TMEM263 (IntAct) [PMID 28666119]; TMEM33 (IntAct) [PMID 28666119]; TMX3 (IntAct) [PMID 28666119]; TNPO1 (IntAct) [PMID 28666119]; TNRC6A (IntAct) [PMID 28666119]; TNRC6B (IntAct) [PMID 28666119]; TNRC6C (IntAct) [PMID 28666119]; TOE1 (IntAct) [PMID 28666119]; TOMM22 (IntAct) [PMID 28666119]; TOMM34 (IntAct/BioGRID) [PMID 28514442]; TOP3B (IntAct) [PMID 28666119]; TOR1AIP2 (IntAct) [PMID 28666119]; TRIM21 (IntAct) [PMID 28666119]; TRIP12 (IntAct) [PMID 28666119]; TTK (IntAct) [PMID 28666119]; TTN (IntAct) [PMID 28666119]; TUBA1B (IntAct) [PMID 28666119]; TUBA1C (IntAct) [PMID 28666119]; TUBA4A (IntAct) [PMID 28666119]; TUBA8 (IntAct) [PMID 28666119]; TUBB (IntAct) [PMID 28666119]; TUBB2A (IntAct) [PMID 28666119].
SLC16A11 interacts with TUBB2B (IntAct) [PMID 28666119]; TUBB3 (IntAct) [PMID 28666119]; TUBB4A (IntAct) [PMID 28666119]; TUBB4B (IntAct) [PMID 28666119]; TUBB6 (IntAct) [PMID 28666119]; TUBB8 (IntAct) [PMID 28666119]; TUBG1 (IntAct) [PMID 28666119]; TUBGCP2 (IntAct) [PMID 28666119]; UBA52 (IntAct) [PMID 28666119]; UBAC2 (IntAct) [PMID 28666119]; UBE2G2 (IntAct) [PMID 28666119]; UBQLN4 (IntAct) [PMID 28666119]; UBXN7 (IntAct) [PMID 28666119]; UCHL5 (IntAct) [PMID 28666119]; UFD1 (IntAct) [PMID 28666119]; UFSP2 (IntAct/BioGRID) [PMID 28514442, 33961781]; UGGT1 (IntAct) [PMID 28666119]; UMPS (IntAct) [PMID 28666119]; UPF1 (IntAct) [PMID 28666119]; UPF2 (IntAct) [PMID 28666119]; UQCC3 (IntAct) [PMID 28666119]; UQCRC2 (IntAct) [PMID 28666119]; USP10 (IntAct) [PMID 28666119]; VCP (IntAct) [PMID 28666119]; VDAC1 (IntAct) [PMID 28666119].
SLC16A11 interacts with VDAC2 (IntAct) [PMID 28666119]; VDAC3 (IntAct) [PMID 28666119]; VIM (IntAct) [PMID 28666119]; VPS4A (IntAct) [PMID 28666119]; VRK2 (IntAct) [PMID 28666119]; XPNPEP3 (IntAct) [PMID 28666119]; XPO1 (IntAct) [PMID 28666119]; XPO5 (IntAct) [PMID 28666119]; XPOT (IntAct) [PMID 28666119]; YIPF4 (IntAct) [PMID 28666119]; YTHDF1 (IntAct) [PMID 28666119]; YTHDF2 (IntAct) [PMID 28666119]; YWHAB (IntAct) [PMID 28666119]; YWHAE (IntAct) [PMID 28666119]; YWHAG (IntAct) [PMID 28666119]; YWHAH (IntAct) [PMID 28666119]; YWHAQ (IntAct) [PMID 28666119]; YWHAZ (IntAct) [PMID 28666119]; ZC3H8 (IntAct) [PMID 28666119]; ZCCHC3 (IntAct) [PMID 28666119]; ZCRB1 (IntAct) [PMID 28666119]; ZMAT5 (IntAct) [PMID 28666119]; ZNF326 (IntAct) [PMID 28666119]; ZNF385A (IntAct) [PMID 28666119]; ZNF503 (IntAct) [PMID 28666119].
SLC16A11 interacts with ZNF540 (IntAct) [PMID 28666119]; ZNF593 (IntAct) [PMID 28666119]; ZNF608 (IntAct) [PMID 28666119]; ZNF653 (IntAct) [PMID 28666119]; ZNG1A (IntAct) [PMID 28666119]; ZYX (IntAct) [PMID 28666119].